Gene set: TG(20:1(11Z)/22:1(13Z)/22:6(4Z,7Z,10Z,13Z,16Z,19Z))
Species: Homo sapiens
Database: Harmonizome dataset HMDB Metabolites of Enzymes
Link: http://www.hmdb.ca/metabolites/HMDB50564
Set type: metabolite
Association: protein-metabolite associations by manual literature curation
Measurement: association by literature curation

Genes (34):
- MOGAT3 (monoacylglycerol O-acyltransferase 3)
- PNLIPRP1 (pancreatic lipase related protein 1)
- APOC3 (apolipoprotein C3)
- MTTP (microsomal triglyceride transfer protein)
- MOGAT1 (monoacylglycerol O-acyltransferase 1)
- PNLIPRP2 (pancreatic lipase related protein 2 (gene/pseudogene))
- CEL (carboxyl ester lipase)
- MOGAT2 (monoacylglycerol O-acyltransferase 2)
- LIPC (lipase C, hepatic type)
- DGAT1 (diacylglycerol O-acyltransferase 1)
- APOB (apolipoprotein B)
- CETP (cholesteryl ester transfer protein)
- P4HB (prolyl 4-hydroxylase subunit beta)
- CES1 (carboxylesterase 1)
- APOA5 (apolipoprotein A5)
- MGLL (monoglyceride lipase)
- PNPLA4 (patatin like domain 4, phospholipase and triacylglycerol lipase)
- PNPLA3 (patatin like domain 3, 1-acylglycerol-3-phosphate O-acyltransferase)
- LIPF (lipase F, gastric type)
- CPT1B (carnitine palmitoyltransferase 1B)
- DGAT2 (diacylglycerol O-acyltransferase 2)
- SLC27A1 (solute carrier family 27 member 1)
- APOE (apolipoprotein E)
- CD36 (CD36 molecule (CD36 blood group))
- LIPE (lipase E, hormone sensitive type)
- LPL (lipoprotein lipase)
- PLB1 (phospholipase B1)
- CPT2 (carnitine palmitoyltransferase 2)
- LIPA (lipase A, lysosomal acid type)
- LIPG (lipase G, endothelial type)
- CPT1A (carnitine palmitoyltransferase 1A)
- APOA1 (apolipoprotein A1)
- APOA4 (apolipoprotein A4)
- PNLIP (pancreatic lipase)
